Organism: Homo sapiens
Source: ChEA3, ENCODE ChIP-seq library
Content: genes bound by the factor in one ENCODE ChIP-seq experiment

Putative targets (1871):
AAAS, AADAT, AANAT, AARS2, ABCA15P, ABCA17P, ABCA2, ABCA3, ABCB7, ABCC10, ABCC5, ABCD2, ABCD4, ABCE1, ABHD3, ABHD5, ABHD8, ABI1, ABLIM3, ABR, ACAT1, ACBD5, ACBD6, ACBD7, ACCS,
ACER2, ACKR3, ACOT13, ACP2, ACTA2, ACTL10, ACYP2, ADAM17, ADAM19, ADAM32, ADAMTS1, ADCK5, ADORA2B, ADPRS, ADSS2, AFF1, AFMID, AGAP2-AS1, AGFG1, AGO1, AHCYL1, AHI1, AHI1-DT, AKR1B1, ALCAM,
ALDH3A2, ALDH5A1, ALDH7A1, ALG10, ALG13, ALG5, ALKBH2, ALKBH5, ALOXE3, ALPL, AMDHD1, AMFR, AMIGO3, ANKFY1, ANKH, ANKIB1, ANKRD13D, ANKRD17, ANKRD18DP, ANKRD2, ANKRD20A5P, ANKRD31, ANKRD39, ANKRD44, ANKRD46,
ANKRD52, ANKRD6, ANKS6, ANO3, ANO6, ANP32B, ANTXR1, ANXA2P2, ANXA7, AOX1, AP2A2, AP3M2, AP4B1, AP4E1, APBA3, APBB1IP, APBB2, API5, APOBEC3C, AQR, ARB2A, ARHGAP22, ARHGAP40, ARHGEF16, ARL2,
ARL2-SNX15, ARL4A, ARL8B, ARMC10, ARMC5, ARPC1A, ARPC3, ARSA, ARSK, ASAP3, ASB6, ASB8, ASF1A, ASNSD1, ATAD1, ATAD2B, ATG16L1, ATL3, ATM, ATMIN, ATN1, ATOX1, ATP10D, ATP5ME, ATP5MK,
ATP6V0B, ATP6V0D1, ATP6V0E2, ATP6V1D, ATP6V1F, ATP6V1G2, ATXN1, ATXN3, ATXN7L1, AURKAIP1, AXIN1, AZI2, B3GALT4, B3GLCT, B4GALNT1, BACE1, BACE2, BAG1, BAK1, BARX2, BATF2, BBS10, BBS5, BCAR3, BCAS4,
BCL2L1, BCR, BCRP2, BDH2, BECN1, BEND3, BICDL3P, BICRA, BIRC2, BIRC3, BLM, BMPR1B, BNIP1, BOD1L1, BOLA3, BOLA3-DT, BORCS5, BPGM, BRD7, BRIX1, BRWD1, BTBD17, BTBD18, BYSL, C1GALT1,
C1QBP, C1QL4, C1R, C1RL, C1S, C2CD3, C2CD5, CA13, CAB39, CAB39L, CACNB3, CADM1, CALB2, CALHM5, CALM2, CAMK2D, CAMK4, CAMLG, CAMTA2, CAPN1, CAPN5, CAPZA2, CARM1, CASK, CASP10,
CASP2, CASP3, CASP7, CATSPERD, CATSPERG, CATSPERT, CAV1, CBLN2, CBR4, CCBE1, CCDC142, CCDC144BP, CCDC148, CCDC149, CCDC163, CCDC59, CCDC6, CCDC63, CCDC69, CCDC7, CCDC83, CCDC87, CCDC88A, CCDC90B, CCND1,
CCNJ, CCPG1, CCR1, CCZ1, CD274, CD80, CD82, CD8A, CDC25B, CDC37L1, CDC42BPG, CDC42SE1, CDC73, CDCA8, CDH11, CDH2, CDK17, CDK20, CDKN2A, CDKN2AIP, CDKN2B-AS1, CDKN3, CDS2, CEBPA, CEBPB,
CELF1, CELF5, CEMIP, CEMIP2, CENPF, CEP120, CEP135, CERCAM, CES3, CETN4P, CFAP251, CFAP58, CGB1, CGB2, CGRRF1, CHAC2, CHD1L, CHD9, CHMP5, CIAO3, CIB2, CIDEB, CILK1, CISD3, CITED2,
CLCF1, CLCN3, CLDN1, CLDN6, CLIP3, CLOCK, CLTA, CLTB, CLU, CLUHP3, CLUL1, CMPK1, CNIH1, CNN3, CNNM3, CNNM4, CNOT10, CNPY1, COBLL1, COG2, COG8, COIL, COL14A1, COL21A1, COL6A2,
COL6A4P1, COL8A2, COMMD2, COMMD6, COMMD8, COMTD1, COPS4, COPS8, COQ10A, COQ10B, COQ8B, CORO1C, COX15, CPE, CPEB3, CPNE3, CPNE4, CPSF1, CRACR2A, CRBN, CREB3L4, CREG2, CREM, CRIPT, CRLF3,
CRYBB2P1, CSDE1, CSK, CSPP1, CSTF2, CSTF3, CT45A1, CT45A6, CT62, CTPS1, CTR9, CTSC, CUL5, CUX1, CXCL2, CXCL3, CYB561D1, CYB5R4, CYP4V2, CYRIB, DAB2, DAGLA, DAPK3, DAZAP2, DBIL5P,
DBNDD1, DCLRE1B, DCTN1, DCUN1D4, DDOST, DDX18, DDX20, DDX46, DDX47, DDX6, DECR1, DEF6, DEF8, DEFB123, DENND2C, DENND4B, DENND6B, DENR, DESI2, DET1, DGAT1, DGKD, DHRS13, DHRS7, DHX34,
DHX8, DIAPH1, DIP2B, DIRC3, DKK1, DMAC2, DMAP1, DNAJC11, DNLZ, DNM1, DNMBP, DNMT3A, DNMT3B, DOC2GP, DOCK6, DOP1A, DPH7, DPP8, DPP9, DPY19L1, DPYSL3, DRC2, DROSHA, DTD1, DTWD2,
DUSP10, DUSP11, DUSP12, DUSP4, DYNC2H1, DYNLL1, DYNLT2, DYNLT5, DZIP1L, EAF1, EARS2, ECD, ECE2, ECHDC2, ECI1, EDAR, EDN1, EEF1AKMT2, EEF2K, EFHD1, EHD1, EHD2, EHD3, EI24, EID2,
EID2B, EIF1B, EIF1B-AS1, EIF2B4, EIF2D, EIF2S1, EIF3G, EIF4EBP3, EIF5B, ELMO2, ELMOD2, ELOVL1, ELOVL2, EMC9, EMID1, EML3, EML5, ENDOG, ENOSF1, ENTPD4, ENTREP3, EOMES, EP300, EP400, EPB41L2,
EPHA1, EPRS1, ERAP1, ERBB3, ERICH6, ERLIN2, ERMN, ERMP1, ERP29, ESCO1, ESPL1, ESS2, ETS2, EXD1, EXD3, EXOG, EXOSC1, EXOSC3, EXOSC6, EXT2, EXTL3, F2R, F2RL1, F5, FADS1,
FAF2, FAM124A, FAM131C, FAM133B, FAM149B1, FAM161B, FAM162A, FAM168A, FAM171A2, FAM171B, FAM193B, FAM199X, FAM225A, FAM225B, FAM3C, FAM43A, FAM50B, FAM66B, FAM66C, FAM76A, FAM8A1, FANCI, FASN, FASTKD5, FBXL13,
FBXL7, FBXL8, FBXL9P, FBXO34, FBXO4, FBXO42, FBXO43, FBXO46, FBXO6, FBXO7, FBXW5, FCHO2, FDX1, FGD6, FGF7, FGFBP2, FGFR1, FGFR4, FHIP2A, FIBP, FITM2, FLNB, FLRT3, FLT3LG, FNDC1,
FNTB, FOXA3, FOXN2, FRA10AC1, FRG1, FRG1BP, FRMD4B, FRMD6-AS1, FRS3, FRY, FSD1L, FTCDNL1, FTSJ3, FUCA1, FUZ, FXN, FXR1, FXR2, FXYD7, FYN, FYTTD1, G6PC3, GAA, GAB1, GABPB2,
GAL3ST4, GALK1, GALNT11, GALNT14, GALNT16, GALNT18, GALNT4, GALT, GAMT, GAPVD1, GATA6, GATAD1, GATB, GCH1, GDE1, GDF15, GDPD1, GDPD2, GEMIN4, GFM1, GGACT, GGNBP1, GGT7, GHITM, GJC3,
GLB1L3, GLIPR1L1, GLIPR1L2, GLTP, GLUD2, GMFB, GMPS, GNAI1, GNAS, GNB1L, GNPDA2, GNPTAB, GOLGB1, GOLIM4, GOSR1, GOT2, GPAT4, GPATCH2, GPCPD1, GPKOW, GPR156, GPR160, GPR3, GPR37L1, GPR39,
GPRC5A, GPRC5B, GPRIN1, GPSM2, GRAMD1C, GRIK4, GRIN2C, GRIN3B, GRK2, GRK4, GRPR, GSS, GSTA4, GSTM1, GSTP1, GSTZ1, GTF2H2C, GTF2H2C_2, GTPBP10, GTPBP8, GUCY1B1, GUCY2EP, GUK1, GULP1, GUSBP1,
GUSBP4, GYG1, GYS1, H1-1, H3C2, H4C5, HACD1, HACE1, HACL1, HADHA, HADHB, HAUS6, HAUS7, HAX1, HBQ1, HCFC1R1, HCG11, HCG25, HDAC11, HDDC3, HEBP2, HECTD2, HECW2, HELQ, HGF,
HIBADH, HIBCH, HIC1, HIF1AN, HINT1, HINT3, HIPK1, HIVEP2, HIVEP3, HLCS, HM13, HMGB3P1, HMGXB3, HMSD, HNRNPK, HNRNPU, HNRNPUL1, HOMER3, HOOK2, HOXC10, HPD, HPS6, HS1BP3, HS3ST3B1, HSD17B11,
HSD17B6, HSD3B7, HSF2, HSPA2, HSPH1, HTR1E, HTR7, HYCC1, HYCC2, IBA57, IER2, IER3, IER3IP1, IFFO1, IFI27L2, IFI6, IFT38, IFT46, IGBP1, IGF1, IKBKE, IL12A, IL17REL, IL1RAP, IL6R,
ILK, IMP4, INKA2, INO80D, INPP4A, INPP5E, INPP5F, INSIG2, INSYN2B, INTS1, IPO9, IQGAP2, IRAG1-AS1, IRAK2, IRAK4, IRF9, ISG20, ITGA1, ITGA10, ITGB3, ITM2C, ITPK1, ITPKC, ITPR2, IWS1,
IZUMO4, JADE1, JAK2, JDP2, KANK1, KAT2B, KAT5, KAT6B, KCNF1, KCNH1, KCNH4, KCNIP4, KCNJ11, KCNJ6, KCNK5, KCNT1, KCTD12, KCTD18, KCTD19, KCTD6, KDELR1, KDM1A, KDM3B, KHK, KIAA0513,
KIAA1191, KIAA1328, KIAA1549, KIF20B, KIF21A, KIF22, KIF27, KIF9-AS1, KIFAP3, KIFBP, KITLG, KIZ, KMT2E, KMT2E-AS1, KRI1, KRIT1, KRR1, KRT15, KRTAP1-1, KRTCAP2, KY, LAMA2, LAMA3, LAMC3, LAMTOR1,
LATS2, LBX2, LCMT1, LCN10, LENG1, LEO1, LIMK2, LIN54, LIN7B, LIN9, LINC00240, LINC00466, LINC00482, LINC00526, LIX1, LMBR1L, LMBRD1, LMO1, LMOD1, LMTK2, LOH12CR2, LPAR1, LPGAT1, LPIN1, LPIN3,
LRIF1, LRRC20, LRRC36, LRRC42, LRRC4C, LRRC59, LRRC71, LRRC8C, LRRC8C-DT, LRRTM3, LSM11, LSM4, LTBR, LUC7L2, LXN, LYPD6, MACROH2A2, MALL, MAML2, MAMLD1, MAN2C1, MAP2, MAP2K1, MAP2K7, MAP3K12,
MAP3K20, MAP3K5, MAP3K6, MAP4K4, MAP4K5, MAP6D1, MAPK1, MAPK14, MAPK1IP1L, MAPK8IP3, MAPKBP1, MAPT, MARCHF3, MARCHF5, MARCHF7, MARVELD2, MAST1, MAT2B, MATK, MAU2, MB, MBTPS2, MCIDAS, MCM10, MCM3,
MCM3AP-AS1, MDC1, MDM2, MDP1, MEAF6, MED12L, MED17, MED23, MED4, MELTF, MELTF-AS1, MESTIT1, METAP1, METTL2A, METTL2B, METTL5, METTL6, MFSD11, MICAL1, MICAL3, MICU2, MICU3, MIEN1, MIF4GD, MINDY2,
MIPEP, MIR100HG, MIR1247, MIR1281, MIR130A, MIR1322, MIR138-1, MIR152, MIR155HG, MIR184, MIR1915, MIR22, MIR2277, MIR23A, MIR27A, MIR3185, MIR330, MIR3939, MIR449C, MIR4521, MIR636, MIR663A, MIS18BP1, MKNK2, MLLT11,
MMAA, MMACHC, MME, MMP10, MMP14, MMP19, MND1, MOB1A, MOB1B, MOB3A, MOB3B, MOGS, MORF4L2, MORN4, MPP2, MREG, MRGPRF, MRPL16, MRPL17, MRPL23, MRPL34, MRPL38, MRPL39, MRPL55, MRPL58,
MRPS2, MRPS30, MRPS33, MSL1, MT1DP, MTCH2, MTDH, MTERF1, MTG1, MTHFD1L, MTIF2, MTMR6, MTMR9, MUS81, MYBBP1A, MYBL1, MYCBPAP, MYH10, MYH7B, MYO18A, MYO1B, MYO1D, MYO5A, MYSM1, MZT2A,
MZT2B, N4BP1, N4BP2, N4BP2L2, NAA20, NAA80, NAAA, NABP2, NADK2, NAE1, NAPB, NBN, NBPF10, NCBP2, NCEH1, NCKAP1, NCKAP5, NCKIPSD, NCOA3, NCOA4, NCOR1, NDC1, NDRG1, NDST2, NDST3,
NDUFA6, NDUFA7, NDUFAB1, NDUFAF4, NDUFB10, NDUFB11, NDUFB3, NDUFB7, NDUFB9, NDUFV1, NECAP2, NEDD4, NEGR1, NEK5, NELFA, NEMF, NEURL3, NEXN, NFATC2, NFKBIA, NFKBIL1, NFS1, NFU1, NHLRC1, NID1,
NIP7, NIPAL3, NIPSNAP2, NKIRAS1, NLE1, NLRX1, NMB, NME1, NME1-NME2, NMT2, NMUR1, NOAZFP, NOB1, NOC3L, NOL11, NOL7, NOL9, NOM1, NOP10, NOP14, NOTCH1, NOTUM, NOXA1, NPPC, NPR1,
NPY1R, NR2C1, NR4A3, NR6A1, NRF1, NRG2, NRIP2, NSG2, NSMCE1, NSMCE4A, NSUN6, NTAN1, NTHL1, NTRK2, NUCB1, NUDT17, NUDT22, NUP107, NUP43, NUS1, NXPH3, OAT, OCRL, ODAD1, ODAD3,
ODAD4, OGFRL1, OLFML2A, OLFML3, OMA1, OS9, OSBPL3, OSBPL6, OSGEPL1, OTUD3, OVCA2, OXR1, OXTR, P4HA1, P4HTM, PABIR1, PABPC4, PAFAH2, PAICS, PAIP2, PAK6, PALM2AKAP2, PALM3, PANK2, PARD6G,
PARL, PARM1, PARP1, PARP3, PAXBP1, PBLD, PCCB, PCDHA10, PCDHA2, PCDHA3, PCDHA4, PCDHA6, PCDHA8, PCDHAC1, PCDHB10, PCDHB11, PCDHB12, PCDHB13, PCDHB18P, PCDHB2, PCDHB3, PCDHB5, PCDHB7, PCDHB8, PCDHB9,
PCDHGA11, PCDHGA12, PCDHGA2, PCDHGA4, PCDHGA9, PCDHGB2, PCDHGB3, PCDHGB7, PCDHGC3, PCGF5, PCNA, PCNX1, PCP4, PCSK5, PCTP, PDCD11, PDCD6IP, PDE4A, PDE5A, PDGFD, PDLIM1, PDRG1, PDS5A, PDS5B, PDSS2,
PDZD9, PEG10, PELI2, PF4V1, PFDN4, PFKM, PGAM1, PHAX, PHF7, PHKG1, PHLDA1, PHTF2, PIERCE2, PIGB, PIGC, PIGF, PIGH, PIGO, PIK3IP1, PIN1, PINK1, PINX1, PIP5K1C, PIR, PKHD1,
PKIG, PKN2, PKN3, PKNOX2, PLA2G3, PLCB3, PLEKHA8P1, PLEKHJ1, PLK2, PLPP3, PLPP6, PLPPR5, PLRG1, PLXNB3, PMPCB, PNPLA4, POFUT1, POFUT3, POLDIP3, POLM, POLR1F, POLR2C, POLR2D, POLR2H, POLR2J3,
POLR2J4, POLR3A, POLR3B, POLR3E, POM121, POMT2, POU2F1, PPA2, PPARD, PPAT, PPIF, PPIH, PPIL6, PPM1F, PPM1K, PPP1CA, PPP1CB, PPP1R14A, PPP1R37, PPP2CB, PPP4R2, PPP6C, PPT1, PRCD, PRDM1,
PRDX3, PRDX5, PRECSIT, PRELID1, PRELP, PREP, PRICKLE3, PRIM1, PRIMPOL, PRKAA1, PRKAB1, PRKAB2, PRKAG1, PRKCG, PRKCQ, PRMT7, PRPF18, PRPF40B, PRPF6, PRPSAP1, PRR16, PRRC2C, PRSS30P, PRSS48, PRSS50,
PSD3, PSMB4, PSMB7, PSMC3IP, PSMD11, PSMD6, PSMD9, PSME3, PTGER1, PTGS2, PTP4A2, PTPN18, PTPN9, PTPRE, PTPRK, PTPRM, PTPRU, PUDP, PUS7L, PXDC1, PXK, PXYLP1, PYGO2, QDPR, R3HCC1,
RAB11A, RAB11FIP2, RAB12, RAB14, RAB1A, RAB21, RAB24, RAB2B, RAB3IP, RAB6A, RABAC1, RABGGTA, RAD1, RAD51D, RADIL, RAF1, RAI1, RALGAPA1, RAPGEF3, RAPGEF6, RARS1, RASGEF1C, RASGRP1, RAX, RBBP6,
RBM10, RBM15B, RBM17, RBM19, RBM23, RBM26-AS1, RBM34, RBM45, RBM47, RBPJL, RCAN2, RCC2, RCHY1, REEP5, RELT, REPS1, RERG, RETREG2, REXO2, RFC2, RFFL, RFK, RGMB, RGPD5, RGPD8,
RGS20, RGS9, RHCG, RHOC, RHOT1, RHOT2, RIGI, RIMS1, RINT1, RMDN1, RMI1, RND3, RNF123, RNF135, RNF141, RNF144A, RNF146, RNF150, RNF214, RNF216, RNF216P1, RNF224, RNF39, RNF43, RNF6,
RNF7, RNLS, ROM1, ROMO1, ROR1, ROR2, RORA, RP9, RP9P, RPGR, RPIA, RPL10A, RPL10L, RPL11, RPL15, RPL23AP82, RPL24, RPL26, RPL26L1, RPL36, RPL36A, RPL36A-HNRNPH2, RPL38, RPL5, RPLP0,
RPP14, RPP40, RPRM, RPS15, RPS19, RPS20, RPS28, RPS3A, RPS4X, RPSA, RRAGA, RRP1, RRP8, RRS1, RSAD1, RSBN1L, RSF1, RSL24D1, RSPO2, RTN4, RTN4R, RUBCN, RUFY2, RUFY4, RUSC2,
RWDD3, S1PR3, SAAL1, SACK1D, SAE1, SAMD11, SAMD8, SARAF, SAT1, SCAF11, SCAF8, SCAI, SCAMP1, SCAP, SCARA5, SCARNA2, SCG2, SCN2A, SCN3A, SCNN1G, SCO1, SCO2, SCRN2, SDC1, SEC14L1,
SEC22C, SEC62, SECISBP2L, SELENOT, SEMA3C, SEMA3G, SEMA5B, SEPTIN2, SERPINB1, SERTAD2, SETD1A, SF3A3, SFI1, SGCD, SGCE, SGCZ, SGK1, SGO2, SGPL1, SGSM3, SGTA, SH3BGRL3, SH3GL1, SH3GLB1, SH3PXD2A,
SH3RF1, SHC4, SHOC2, SIPA1, SIRT4, SKIC3, SKIL, SLAIN2, SLC12A2, SLC13A5, SLC14A2, SLC16A9, SLC19A1, SLC19A2, SLC22A17, SLC25A22, SLC25A32, SLC25A37, SLC25A38, SLC25A4, SLC25A44, SLC25A48, SLC25A5-AS1, SLC25A51, SLC26A6,
SLC27A2, SLC29A3, SLC30A5, SLC30A9, SLC35B2, SLC36A1, SLC37A4, SLC38A4, SLC39A1, SLC44A3, SLC46A3, SLC48A1, SLC5A10, SLC60A2, SLC61A1, SLC6A15, SLC7A14, SLC7A6OS, SLC9A4, SLC9A8, SLITRK6, SMARCC2, SMARCD1, SMC3, SMG7-AS1,
SMPD2, SNAPC5, SNAR-G1, SNAR-G2, SNAR-H, SNHG11, SNHG12, SNHG20, SNHG7, SNORA17A, SNORD111B, SNORD1C, SNORD50A, SNORD50B, SNRPD1, SNRPE, SNX13, SNX16, SNX17, SNX18, SNX19, SNX2, SOAT1, SOCS2, SORL1,
SOX13, SPAST, SPATA20, SPATA2L, SPATS2, SPECC1, SPECC1L, SPEF1, SPEF2, SPG11, SPOCD1, SPOCK1, SPOPL, SPRY4, SPRYD7, SREK1IP1, SRGAP3, SRM, SRP9, SRRM3, SRRT, SRSF10, SRSF3, SRSF4, SRSF9,
SRXN1, SSR3, ST3GAL5, ST6GALNAC2, STAG1, STAG2, STAG3L4, STAM2, STAMBPL1, STARD10, STAU2, STEAP1, STEAP1B, STEAP2, STIM2, STIP1, STK39, STK4, STOML1, STX10, STXBP3, STYK1, SUFU, SUGT1P3, SULF2,
SUMF2, SVIL, SVIP, SWAP70, SYCE3, SYNJ2, SYNM, SYNRG, SYS1, SYS1-DBNDD2, TAB1, TACR1, TADA2B, TAF12, TAF13, TAF1B, TAF1C, TAFA2, TAMM41, TARS2, TATDN1, TBC1D19, TBC1D21, TBC1D25, TBC1D9B,
TBCA, TBCE, TBPL1, TBX1, TBX2, TBX21, TBX6, TCAM1P, TCHP, TCTN3, TDG, TDRD7, TEF, TEN1, TEN1-CDK3, TEX261, TFAM, TFAP4, TGFBI, TGM2, THAP2, THAP6, THAP8, THBS1, THOC2,
THOC5, THSD1P1, THUMPD1, TIMCC, TIMM8B, TIPARP-AS1, TIPRL, TK1, TLCD1, TLE3, TLL2, TLR1, TLR10, TLR6, TM2D3, TM4SF1, TM7SF3, TMBIM1, TMBIM4, TMC7, TMCO1, TMCO6, TMED1, TMEM106A, TMEM106C,
TMEM116, TMEM120A, TMEM134, TMEM150A, TMEM150C, TMEM170A, TMEM179B, TMEM18, TMEM184A, TMEM184C, TMEM192, TMEM208, TMEM219, TMEM221, TMEM223, TMEM242, TMEM272, TMEM41A, TMEM44, TMEM51, TMEM65, TMEM97, TMOD4, TMT1B, TMTC4,
TMX4, TNFRSF21, TNFSF12, TNFSF12-TNFSF13, TNIK, TNS1, TNS3, TOMM20L, TOMM22, TOMM6, TOMM7, TOR2A, TOX4, TP53I11, TPD52L1, TPGS2, TPH2, TPM1, TPPP3, TPST1, TPTE2P1, TPTE2P6, TRAF6, TRAM1, TRAPPC3,
TRAPPC5, TRIB2, TRIB3, TRIM14, TRIM3, TRIM37, TRIM41, TRIM47, TRIM59, TRIOBP, TRIP4, TRO, TRPC4AP, TRPM7, TRPT1, TSC2, TSEN2, TSFM, TSLIG3C, TSNAXIP1, TSPAN6, TSSK3, TSSK6, TTBK2, TTC33,
TTC5, TTC7B, TTLL4, TTPAL, TUBB2A, TUBE1, TUBG1, TUBGCP5, TUBGCP6, TUFM, TUG1, TWSG1, TXNRD1, TYSND1, U2AF1, UBA6, UBA6-DT, UBAC1, UBE2L6, UBE2O, UBE2Q2P1, UBE3D, UBFD1, UBL7, UBOX5,
UBQLN4, UBR2, UBR7, UBTD2, UBXN2B, UBXN4, UCN2, ULBP1, ULK2, ULK3, UNC13B, UNC5B, UNC79, UQCRC1, UQCRQ, USP15, USP2, USP4, USP42, USPL1, UTP23, UTP25, UTP6, VBP1, VCF1,
VCF2, VDR, VEZT, VIRMA, VPS13A, VPS13C, VPS13D, VPS18, VPS25, VPS36, VPS37D, VPS4A, VPS8, VTA1, WDFY2, WDR18, WDR41, WDR70, WFDC10A, WIF1, WIPF2, WNT1, WRNIP1, XKR5, XPR1,
XTBD1, XYLB, YDJC, YKT6, YLPM1, YME1L1, YTHDC2, YTHDF2, ZBBX, ZBTB33, ZBTB39, ZBTB45, ZBTB47, ZC3H10, ZC3H12C, ZC3H12D, ZC3H13, ZC3H6, ZC3H7A, ZC3H7B, ZC4H2, ZCCHC4, ZCCHC8, ZCCHC9, ZDHHC1,
ZDHHC18, ZEB2, ZFAND4, ZFAND5, ZFC3H1, ZFP36L1, ZFP64, ZNF114, ZNF140, ZNF180, ZNF202, ZNF212, ZNF219, ZNF221, ZNF25, ZNF256, ZNF266, ZNF268, ZNF280C, ZNF282, ZNF3, ZNF335, ZNF337, ZNF34, ZNF341,
ZNF346, ZNF354A, ZNF384, ZNF398, ZNF417, ZNF425, ZNF462, ZNF490, ZNF491, ZNF502, ZNF512, ZNF525, ZNF548, ZNF554, ZNF555, ZNF559-ZNF177, ZNF568, ZNF585B, ZNF592, ZNF593, ZNF594, ZNF600, ZNF607, ZNF611, ZNF627,
ZNF638, ZNF674, ZNF691, ZNF697, ZNF701, ZNF746, ZNF761, ZNF765, ZNF767P, ZNF772, ZNF783, ZNF786, ZNF805, ZNF814, ZNF821, ZNF829, ZNF843, ZNHIT6, ZRANB2, ZSCAN12, ZSCAN21

Experiment (factor, cell type, genome): CTCF FIBROBLASTOFPEDALDIGITSKIN HG19
